# embryonic/larval optic stalk

Organism: Drosophila melanogaster
Source: Alliance of Genome Resources curated wild-type expression

Receptor axons that arise in the eye disc gain access to the developing optic lobe in the supraesophageal hemisphere in the embryonic/larval brain by way of the optic stalk connecting these two structures. The optic stalk is tube-like and provides a funnel through which not only the imaginal receptor axons reach the brain, but also the axons of Bolwig's nerve (Meinertzhagen and Hanson, 1993).

Genes expressed here (20):
- Abi (Abelson interacting protein): (third instar larval stage, immunohistochemistry) PMID:19675132
- alphaTub85E (alpha-Tubulin at 85E): (third instar larval stage, immunohistochemistry) PMID:2295363
- Appl (beta amyloid protein precursor-like): (larval stage, immunohistochemistry) PMID:8764652
- bdl (borderless): (third instar larval stage, immunohistochemistry) PMID:27131624
- Dg (Dystroglycan): (wandering third instar larval stage, immunohistochemistry) PMID:17215867
- disco (disconnected): (third instar larval stage, immunohistochemistry) PMID:1901263
- Dys (Dystrophin): (wandering third instar larval stage, immunohistochemistry) PMID:17215867
- fra (frazzled): (third instar larval stage, immunohistochemistry) PMID:17126316
- htl (heartless): (third instar larval stage, immunohistochemistry) PMID:27131624
- Kap3 (Kinesin associated protein 3): (third instar larval stage, RNA in situ) PMID:12381871
- Pka-C3 (Protein kinase, cAMP-dependent, catalytic subunit 3): (larval stage, in situ reporter) PMID:8601490
- PRL-1 (PRL-1 phosphatase): (third instar larval stage, immunohistochemistry) PMID:23641863
- repo (reversed polarity): (third instar larval stage, immunohistochemistry) PMID:7607085
- Sema1a (Semaphorin 1a): (third instar larval stage, immunohistochemistry) PMID:16611816
- Ten-m (Tenascin major): (wandering third instar larval stage, immunohistochemistry) PMID:9142491
- trol (terribly reduced optic lobes): (third instar larval stage, immunohistochemistry) PMID:17360775
- upd1 (unpaired 1): (third instar larval stage, in situ reporter) PMID:9053304
- upd3 (unpaired 3): (wandering third instar larval stage, in situ reporter) PMID:25245869
- Vdup1 (Vitamin D[[3]] up-regulated protein 1): (third instar larval stage, immunohistochemistry) PMID:18262515
- yki (yorkie): (third instar larval stage, immunohistochemistry) PMID:22069188

Further genes annotated to more specific terms (24):
- Rab14 (Rab14)
- Rab19 (Rab19)
- Rab7 (Rab7)
- Rab6 (Rab6)
- Ntan1 (N-terminal amidohydrolase 1)
- Rab23 (Rab23)
- Rab18 (Rab18)
- Rab30 (Rab30)
- Rab2 (Rab2)
- Rab35 (Rab35)
- Rab8 (Rab8)
- LanA (Laminin A)
- Rab3 (Rab3)
- RabX4 (RabX4)
- RabX6 (RabX6)
- RabX1 (RabX1)
- Rab39 (Rab39)
- Rab5 (Rab5)
- Rab1 (Rab1)
- bi (bifid)
- Rab10 (Rab10)
- Rab11 (Rab11)
- Rab4 (Rab4)
- Rab9 (Rab9)

Identifier: FBbt:00001931
Synonyms: larval optic stalk
Parent terms: is a nerve; part of larva
Child terms with annotated genes: embryonic/larval optic stalk surface glial cell (25)
